Human rhinovirus A90 1D
Homo sapiens, Enrichr library Virus-Host PPI P-HIPSTer 2020

Set type: human proteins that interact, or are predicted to interact, with a virus or viral protein
Resource: http://phipster.org/

Genes (32):
APP, ATM, BAG3, BRCA1, CD8A, CDK2, CSNK2A1, EP300, FASLG, FN1, GRB2, GSK3B, ICAM1, NPM1, PFAS, SFN, SRC, SRPK2, STAT1, STAT3, SUMO2, TRIB3, UBC, UBD, VARS1,
VCAM1, YWHAB, YWHAE, YWHAG, YWHAH, YWHAQ, YWHAZ
